Mannheimia haemolytica: curated Gene Ontology annotations
Source: UniProt-GOA
Evidence codes: EXP inferred from experiment; IDA direct assay; IMP mutant phenotype; IPI physical interaction; ISS sequence or structural similarity

heme biosynthetic process (biological process, GO:0006783)
- hemN (Oxygen-independent coproporphyrinogen III oxidase): involved in, ISS

positive regulation of apoptotic DNA fragmentation (biological process, GO:1902512)
- lktA (Leukotoxin): involved in, IDA PMID:9895270

positive regulation of lymphocyte apoptotic process (biological process, GO:0070230)
- lktA: involved in, IDA PMID:9895270

symbiont-mediated cytolysis of host cell (biological process, GO:0001897)
- lktA: involved in, IMP (occurs in neutrophil) PMID:10603370

cytoplasm (cellular component, GO:0005737)
- hemN: located in, ISS

extracellular region (cellular component, GO:0005576)
- lktA: located in, IMP PMID:7703231

plasma membrane (cellular component, GO:0005886)
- cysZ (Sulfate transporter CysZ): located in, ISS

4 iron, 4 sulfur cluster binding (molecular function, GO:0051539)
- hemN: enables, ISS

coproporphyrinogen dehydrogenase activity (molecular function, GO:0051989)
- hemN: enables, ISS

lipid binding (molecular function, GO:0008289)
- lktA: enables, EXP PMID:7703231

protein binding (molecular function, GO:0005515)
- lktA: enables, IPI with UniProtKB:P32592 PMID:10603370; enables, IPI with UniProtKB:P61625 PMID:10603370; enables, IPI with UniProtKB:P32592 PMID:9895270

toxin activity (molecular function, GO:0090729)
- lktA: enables, IDA PMID:10603370
